GO term: cardiac muscle tissue development
Species: Gallus gallus
Database: Gene Ontology annotations
Description: The process whose specific outcome is the progression of cardiac muscle over time, from its formation to the mature structure.
Identifier: GO:0048738
Synonyms: heart muscle development
Parent terms: is a striated muscle tissue development; part of heart development
Child terms with annotated genes: cardiac conduction system development (11); atrioventricular node development (5); atrial cardiac muscle tissue development (11); ventricular cardiac muscle tissue development (26); cardiac muscle cell differentiation (35); cardiac muscle tissue morphogenesis (30); cardiac muscle tissue growth (4)
Aspect: biological process
Evidence codes: IBA biological aspect of ancestor; IEA electronic annotation

Genes annotated directly (5):
- BMP7 (bone morphogenetic protein 7): involved in, IEA
- BMP5 (bone morphogenetic protein 5): involved in, IEA
- SGCZ (sarcoglycan zeta): involved in, IBA
- MYBPHL (myosin binding protein H like): involved in, IBA
- NDUFV2 (NADH:ubiquinone oxidoreductase core subunit V2): involved in, IEA

Further genes annotated to more specific terms (61):
A0A8V0ZUU8 A0A8V1A7R6 ACTN2 ALPK2 ALPK3 ANKRD1 ASB2 ATVR1 BMP10 BMP2 BMP4 BMPR1A CSRP3 DLL4 DSG2 DSP FHL2 FHOD3 GATA6 GREM1 HAND1 ISL1 LRP2 MAML1 MED1
MYBPC3 MYH11 MYH7 MYL2 MYL3 MYLK MYLK2 MYLK3 MYOCD NEB NEBL NKX2-5 NOG NOTCH1 NRAP NRG1 OBSCN P29616 PDGFRB PKP2 POU4F1 PRICKLE1 PROX1 RBPJ S1PR1
SIK1 TBX18 TBX20 TBX3 TBX5 TCAP TGFB2 TNNT2 ZFPM1 ZFPM2 ZIC3
